Organism: Homo sapiens
Source: ChEA3, ARCHS4 co-expression library
Content: the 300 genes whose expression follows the factor's most closely across public RNA-seq samples

Co-expressed genes (300):
TWIST2, MXRA8, COL6A2, VASN, CD248, PCOLCE, RCN3, COL1A1, LOXL1, EFEMP2, COL6A1, MRGPRF, LOX, FBLN2, ADGRA2, MRC2, GREM1, MMP2, COL1A2, SERPINH1, EHD2, CAVIN1, WNT5B, FSTL1, EMILIN1,
SCARF2, ADAM33, CLMP, CREB3L1, CKAP4, RECK, VEGFC, PODN, CEMIP, COL6A3, COL16A1, FRMD6, PDGFRB, PRRX1, FBLN5, FBN1, FKBP10, SYDE1, THY1, COPZ2, IGFBP6, GAS6, LOXL2, IGFBP3, TMEM119,
SLIT3, COL12A1, COL5A1, ADAMTS2, IGFBP4, OSR2, LRRC15, TIMP2, LAMB2, CDH11, NFATC4, P3H3, PARVA, ISLR, THBS2, MYL9, ITGBL1, ELN, EVA1B, CAVIN3, GPX8, LTBP2, TAGLN, C1R, TRAM2,
SELENOM, EXT1, RRAS, CALU, GPR176, TNFRSF11B, PTK7, FKBP9, ADAMTSL1, FN1, DDR2, MFGE8, DCN, TWIST1, TGFB1I1, FAM180A, TPM4, TGFBI, MXRA5, MYO1C, PSG5, SSC5D, LAMC1, ADAMTS1, SULF1,
PAMR1, MARVELD1, CPZ, AEBP1, CCDC80, CTHRC1, TSPAN4, KANK2, ACKR4, LGALS1, PXDN, PLOD1, TPM2, KDELR3, MKX, FOXD1, NID2, TNC, RARG, BGN, ECM1, MFAP5, ADM, LAMA4, FBLN1,
ITGA11, NGF, PXDC1, RAB11FIP5, PDLIM7, HS3ST3A1, EVC, ALDH1L2, SNAI2, SH3PXD2A, CD151, LPAR1, SORBS3, CYBRD1, C1S, PTGIS, LRP1, ITGB5, ZNF469, SPARC, TUBB6, KIRREL1, TRNP1, SERPINE2, ITGB1,
NIBAN2, PTX3, MMP14, THBS1, CTSK, CALD1, NT5E, BDKRB2, CYB5R3, OXTR, NBL1, FAM114A1, KCNK2, AMOTL2, TWSG1, MYOF, CRIM1, GPC1, DKK3, MXRA7, ATP10A, SOD3, WNT2, BMP1, STC2,
LAYN, PCDH18, RAB34, PHLDA3, PHETA2, CD81, ANGPTL2, P4HA2, NNMT, ANTXR1, ACTN1, HEG1, CAV1, WNT5A, APCDD1L, CERCAM, MEGF6, COL5A2, QSOX1, CLIC4, SH3GL1, LTBP1, GLT8D2, A4GALT, LZTS2,
HDLBP, CCN1, NEK7, FGF2, FGF5, FERMT2, TAX1BP3, CPXM2, CHPF, RHOC, ABL1, MFAP4, TNFRSF12A, CHPF2, SEPTIN11, SLC12A4, PLIN3, MYLK, JCAD, CDC42EP1, GLIS2, LARP6, PLAC9, SDF4, DKK1,
IL1R1, MEDAG, PCDHGB5, GALNT5, ATP8B2, FGF7, OSR1, B4GALT2, RCN1, RHBDF1, FZD2, ALPK2, AFAP1, TBX18, IKBIP, CNOT12, LAMB1, SH3BP4, CCN2, SEC61A1, TRIOBP, CDK2AP1, CD276, KDELR2, B3GNT9,
RRBP1, CCND1, MARCHF4, GNG12, ATP2B4, DAB2, TRIP6, LIMA1, OSMR, DLC1, SMPD1, FHL2, TBX3, CCBE1, SLC39A13, PPP1R14B, SRPX, TMEM47, GREM2, IER5L, P3H1, EVA1A, SHC1, ATOH8, CYTH3,
CCDC71L, VIM, NDST1, NFIX, PALM2AKAP2, CLEC3B, CRTAP, SGCD, TIMP1, IGFBP5, ARSJ, ZCCHC24, ANXA5, PPIB, NID1, MSRB3, SCARA3, PLOD3, IFITM3, TEAD3, CLDN11, SMTN, KDELR1, BDKRB1, COL3A1

Transcription factor: PRRX2 (paired related homeobox 2)
